Organism: Rattus norvegicus
Source: Reactome, Enrichment Map gene sets
Note: members projected from human orthologs

Genes (287):
Pak1, Dab2ip, Ppp1cc, Il5, Hspb1, Arrb1, Psmd6, Erbb2, Ncoa3, Btc, Fn1, Frs2, Ereg, Zdhhc9, Sptbn1, Rasal1, Pik3cb, Kalrn, Cdc14b, Bcl2l1, Lat, Grin2b, Dnajb1, Cdc42ep2, Angpt1,
LOC147996909, Psmd12, Csk, Ubb, Fgf20, Il2ra, Ppp2r5a, Iqgap1, Tln1, Psma6, Mapk4, Hgf, Csf2, Nrg3, Csf2rb, Jak1, Cnksr2, Ranbp9, Jak3, Jak2, Fgf1, Rasgrp3, Psma7, Dusp7, Areg,
Fgf22, Araf, Psmc4, Psmd7, Rgl2, Fnta, Pak3, Psmb1, Dlg1, Il3, Ppp2ca, Fgfr1, Psma5, Abhd17a, Pebp1, Kitlg, Psmd2, Fgfr4, Sptbn4, Fgf8, Sptb, Ptk2, Spred1, Rapgef2, Dusp4,
Rgl1, ENSRNOG00000064803, Lamtor3, Erbb4, Kl, Fgf7, Klb, Psmb2, Ptpn7, Flt3, Cdc42ep3, Cdc14a, Nrtn, Nras, Tgfa, Fgf2, Psma3, Dusp5, Pdgfa, Gfra4, Kbtbd7, Fgfr3, Frs3, Psmc6, Psmd13,
Foxo3, Ppp2r1b, Mapk6, Psma4, Rasgrp4, Pdgfrb, Prkcq, Rasgrp1, Psma1, Ppp2r5d, Psmb6, Mras, Dusp2, Map2k1, Hras, Gfra1, Psmd14, Ccnd3, Psmd11, Camk2b, Gdnf, Phb1, Shc1, Fgf23, Gfra2,
Ppp2r1a, Fgf6, Mapk12, Il2rb, Ppp2r5b, Rac1, Psmc5, Spta1, Prkaca, Rasa3, Ppp2r5c, Fgf17, Arrb2, Src, Il2, Brap, Fgg, Septin7, Lrrc7, Ubbl1, Il6st, Rbx1, Gfra3, Prkg2, Rasgrf1,
Pspn, Ksr2, Dlg2, Cul3, Map2k2, Ppp5c, Il17rd, Ubc, Nefl, Cnksr1, Fgf19, Rap1b, Il6r, Prkacb, Tek, Psmc2, Irs2, Sptan1, Apbb1ip, Ksr1, Rasgrf2, Hbegf, Sptbn5, Il3ra, Psma2,
Fgf5, Syngap1, Il6, Pik3r1, Wdr83, Sptbn2, Dusp6, Dlg4, Psmb3, Nf1, Egfr, Met, Grin1, Ptpn11, Camk2a, Ppp2cb, Dusp10, Shoc2, Abhd17b, Spred2, Psmd1, Grin2d, Rps27a, Mapk3, Ncam1,
Pak2, Nrg2, Cdc42, Etv4, Fgfr2, Rasal2, Foxo1, Map3k11, Mapkapk5, Rasa2, Itga2b, Fga, Grb2, Dusp16, Psmd8, Ppp1cb, Xpo1, Shc2, Rasgef1a, Fgf10, Cdk1, Pea15, Pik3ca, Braf, Ret,
Usp17l8, Pdgfb, Lypla1, Rasa4, Camk2g, Psmb7, Fntb, Ralgds, Dusp1, Calm3, Dlg3, Kras, Shc3, Fgf16, Icmt, Dusp9, Vcl, Ywhab, Egf, Fgf18, Psmc1, Rasal3, Abhd17c, Camk2d, Psmb4,
Psmd3, Ppp2r5e, Fgf3, Raf1, Mapk1, Adrm1, Usp17l, Pde6d, Fgf4, Fyn, ENSRNOG00000066475, Pdgfra, Paqr3, Psmb6l1, Psmb5, Rap1a, Fgf9, Tyk2, Ptpra, Fgb, Arl2, Rce1, Pik3r2, Erbb3, Irs1,
Dusp8, Kit, Sos1, Artn, Spred3, Golga7, Psmc3, Ptpn3, Itgb3, Rasa1, Mark3, Actn2

Pathway: MAPK family signaling cascades
Identifier: R-RNO-5683057.1
